Organism: Homo sapiens
Source: MSigDB 2026.2.Hs, Human Phenotype Ontology

Members (8):
FEM1B, FOXP1, GLRA2, MECP2, NLGN3, NLGN4X, SNRPN, UBR5

Gene set: HP_INSISTENCE_ON_SAMENESS
Insistence on sameness
Exact source: HP:5200130
